GO term: magnesium ion transmembrane transport
Species: Candida parapsilosis CDC317
Database: Gene Ontology annotations
Description: The directed movement of magnesium ion across a membrane.
Identifier: GO:1903830
Parent terms: is a magnesium ion transport; is a monoatomic cation transmembrane transport
Aspect: biological process
Evidence codes: IEA electronic annotation

Genes annotated directly (3):
- ALR1 (Mg(2+) transporter): acts upstream of or within, IEA
- CPAR2_101870 (magnesium transporter CorA family protein): acts upstream of or within, IEA
- MNR2 (putative Mg(2+) transporter): acts upstream of or within, IEA
